Prelingual sensorineural hearing impairment
Homo sapiens, DisGeNET, all sources

UMLS: C4021806
Class: Disease or Syndrome

Score 0.1 to 0.3 (14):
- GJB2 (gap junction protein beta 2)
- ADCY1 (adenylate cyclase 1)
- ATP2B2 (ATPase plasma membrane Ca2+ transporting 2)
- TIMM8A (translocase of inner mitochondrial membrane 8A)
- COCH (cochlin)
- HGF (hepatocyte growth factor)
- IGF1 (insulin like growth factor 1)
- MITF (melanocyte inducing transcription factor)
- USH2A (usherin)
- RIPOR2 (RHO family interacting cell polarization regulator 2)
- IARS2 (isoleucyl-tRNA synthetase 2, mitochondrial)
- CDH23 (cadherin related 23)
- GIPC3 (GIPC PDZ domain containing family member 3)
- MARVELD2 (MARVEL domain containing 2)

Score below 0.1, mostly text-mined (3):
- OTOF (otoferlin)
- ILDR1 (immunoglobulin like domain containing receptor 1)
- PTPRQ (protein tyrosine phosphatase receptor type Q)
